# TAF7 (TATA-box binding protein associated factor 7)

Organism: Homo sapiens
Source: RegNetwork

Targets (213):
H2AC21, CCND1, KIF27, MYL11, DLK1, SIRT4, MYBPH, PRR16, IL21R, H4C6, PMF1, H2AC8, LSR, TPM1, CCDC116, H3C1, H2BC14, PRAME-AS, H1-5, CD19, LZTS1, PARP2, CCN2, IL2RG, H2AC7,
H2BC7, H2AC4, SHISA9, H2BC6, SSR4P1, CDH11, PPFIA4, H2AC17, ADARB1, H2BC9, H2AC11, VCL, GP1BB, TAF9, HSF1, H4C1, H1-2, HNRNPA1, IL7, H2BC12, SNORD28, CHI3L1, TAF12, TRIM71, UGP2,
H4C5, C5orf46, RNU11, MYOG, EIF4A2, SNORD25, USP53, RNU4ATAC, TNC, HNRNPA1P10, H1-4, FOS, H2BC17, TMT1B, TMEM107, TAF5, CPSF1, H3-3B, H1-3, TATDN3, RCC1, CPN2, H2BC5, ITGAL, SULT2A1,
TAF8, H1-1, LIPC, ANKRD30BL, ARHGAP4, KIF2C, ID1, H3C2, GAS5, ETFB, SNORD12B, SNORD27, PAPPA, HEY1, H4C12, H4C16, IER2, NUP214, SHD, NXF3, KISS1, ZIM2, SNHG5, H2AC14, AHR,
ACTG1, SNORD75, MALAT1, LARP7, STX10, CBX5, UNK, EBI3, SNORD22, TAF10, POLDIP3, H4C2, TRIM24, PRAME, H3C7, MCL1, PPP1R10, ARMC6, C12orf57, LAT, AGFG2, SNHG3, MOGAT3, SETD7, LINC00910,
H4C11, FUT6, H4C4, H3C4, H2AC13, RPPH1, STX5, H2AC12, ROCK1P1, SNORD29, THBS1, H2AC16, ASPSCR1, H3C11, TAF1, SNHG1, SNORD74, SNORD12C, H2BC15, SNORD12, EEF1A1, SLC3A2, H2AC20, H2AC6, ARSB,
H2BC11, H3C6, DNAJB4, SNORD26, H2BC4, H4C7, ZGRF1, PLEKHA6, CHRNB1, TTI2, CCDC80, TCF12, STAP1, TAF6, RPL13AP5, H3C10, H2AC15, POU2F3, TAF11, ZNFX1, SNORD76, ADORA1, H2BC21, H4C9, H4C13,
PTMA, WDR74, ZFAS1, H3C12, RNU12, NME2P1, SNORD31, H3C8, CD7, H2BC13, RPL3, YDJC, TAF2, ADM, PDE5A, SNORD30, PTPN6, PPM1K, TAF7, TAF4, EPO, HERC5, HNRNPA2B1, RPL13A, H2BC8,
PARP16, FMOD, CCN1, NOTUM, H2BC10, EGR1, CXCR3, H4C8, NEAT1, ACTB, YWHAE, MYL1, TAF15
